Organism: Schizosaccharomyces pombe
Source: PomBase single-locus phenotype annotations

Genes whose perturbation gives this phenotype (1):
- hrp3 (CHD family chromatin remodeller Hrp3): hrp3delta (deletion, Other) PMID:22990236

Phenotype: decreased nucleosome occupancy at centromere inner repeat
A cellular process phenotype observed in the vegetative growth phase of the life cycle in which nucleosome occupancy is lower than normal in centromere inner repeat regions. Nucleosome occupancy measures the tendency for DNA in a given region to be packaged into nucleosomes.
Identifier: FYPO:0005525
Synonyms: decreased nucleosome occupancy at centromere inner repeat during vegetative growth; decreased nucleosome occupancy in centromere inner repeat; reduced nucleosome occupancy at centromere inner repeat
Parent terms: is a decreased nucleosome occupancy at centromeric heterochromatin
